Organism: Danio rerio
Source: ZFIN single-gene phenotypes, by affected structure or process
Aspect: zebrafish anatomy
Further genes annotated only to more specific terms: 466

Genes whose perturbation gives this phenotype (15):
- ahctf1 (AT-hook containing transcription factor 1): (goblet cell decreased amount) ahctf1<ti262c/ti262c>; vu16Tg ZDB-PUB-090406-2; (has fewer parts of type goblet cell) ahctf1<ti262c/ti262c> ZDB-PUB-090406-2
- apc (APC regulator of WNT signaling pathway): (immature) apc<hu745/hu745> ZDB-PUB-141024-3; (immature) apc<hu745/hu745> ZDB-PUB-031014-8
- chd7 (chromodomain helicase DNA binding protein 7): (hypotrophic) AB + MO2-chd7 ZDB-PUB-180122-2; (cell population proliferation decreased process quality) AB + MO2-chd7 ZDB-PUB-180122-2; (decreased amount) AB + MO2-chd7 ZDB-PUB-180122-2
- f3b (coagulation factor III, tissue factor b): (hemorrhagic) AB + MO1-f3b ZDB-PUB-111117-25
- foxa1 (forkhead box A1): (decreased amount) WT + MO1-foxa1 ZDB-PUB-160526-2
- foxp3a (forkhead box P3a): (T cell increased amount) foxp3a<vcc6/vcc6>; vcc4Tg/+ ZDB-PUB-170404-18; (inflamed) foxp3a<vcc6/vcc6> ZDB-PUB-170404-18; (has extra parts of type T cell) foxp3a<vcc6/vcc6>; vcc4Tg/+ ZDB-PUB-170404-18
- gata5 (GATA binding protein 5): (increased width) gata5<tm236a/tm236a> ZDB-PUB-030312-8; (increased amount) gata5<tm236a/tm236a> ZDB-PUB-030312-8
- glis3 (GLIS family zinc finger 3): (endoderm decreased amount) AB + MO2-glis3 ZDB-PUB-191206-9
- grhl3 (grainyhead like transcription factor 3): (apoptotic process increased process quality) WT + MO2-grhl3 ZDB-PUB-140611-1
- hmgcrb (3-hydroxy-3-methylglutaryl-CoA reductase b): (endoderm decreased distribution) hmgcrb<s617/s617> ZDB-PUB-160805-4; (endoderm decreased distribution) hmgcrb<s617/+> ZDB-PUB-160805-4
- nid1a (nidogen 1a): (increased amount) nid1a<zju115/zju115> ZDB-PUB-171126-1
- nup107 (nucleoporin 107): (decreased width) nup107<tsu068Gt/tsu068Gt> (AB) ZDB-PUB-120927-15; (decreased width) AB + MO1-nup107 ZDB-PUB-120927-15
- pnn (pinin, desmosome associated protein): (lacks parts or has fewer parts of type pharyngeal arch 3-7) WT + MO2-pnn ZDB-PUB-120727-18; (lacks parts or has fewer parts of type pharyngeal arch 3-7) WT + MO1-pnn ZDB-PUB-120727-18
- stat4 (signal transducer and activator of transcription 4): (atrophied) stat4<zf2070/zf2070> ZDB-PUB-170304-2
- tbx1 (T-box transcription factor 1): (malformed) tbx1<tm208/tm208> ZDB-PUB-001017-2; (malformed) tbx1<tu285/tu285> ZDB-PUB-001017-2

Phenotype: pharynx
Swollen region of the anterior foregut, posterior to the mouth and anterior to the liver; its walls form the jaws and gills.
Identifier: ZFA:0000056
Parent terms: is a multi-tissue structure; part of digestive system
Child terms with annotated genes: ceratobranchial 5 tooth (43); pharyngeal endoderm (13); pharyngeal pouch (27); internal gill bud (1); pharyngeal epithelium (8); pharyngeal ectoderm (3); pharyngeal mesoderm (4); pharyngeal arch 3-7 (455)
